# CTPase activity

Organism: Gallus gallus
Source: Gene Ontology annotations
Aspect: molecular function
Evidence codes: IEA electronic annotation; ISS sequence or structural similarity

Catalysis of the reaction: CTP + H2O = CDP + H+ + phosphate. May or may not be coupled to another reaction.

Genes annotated directly (4):
- ABCE1 (ATP binding cassette subfamily E member 1 (L blood group)): enables, IEA
- ENTPD7 (ectonucleoside triphosphate diphosphohydrolase 7): enables, IEA
- ENTPD4 (ectonucleoside triphosphate diphosphohydrolase 4): enables, IEA
- ENTPD2 (ectonucleoside triphosphate diphosphohydrolase 2): enables, ISS; IEA

Identifier: GO:0043273
Synonyms: cytidine triphosphatase activity
Parent terms: is a ribonucleoside triphosphate phosphatase activity
